Disease: Meier-Gorlin syndrome 9
Species: Saccharomyces cerevisiae S288C
Database: Alliance of Genome Resources disease annotations
Description: A Meier-Gorlin syndrome that is characterized by short stature, microtia, and patellar hypoplasia or absence and that has material basis in homozygous or compound heterozygous mutation in the GINS3 gene on chromosome 16q21.
Identifier: DOID:0051069
Synonyms: MGORS9
Parent terms: is a autosomal recessive disease; is a Meier-Gorlin syndrome
Evidence codes: IEA electronic annotation

Associated genes (1):
- PSF3 (DNA replication protein PSF3): implicated via orthology, IEA based on GINS3 (Hsa)
